# alpha-amino acid catabolic process (GO:1901606)

Organism: Caenorhabditis elegans
Source: WormEnrichr library GO Biological Process GeneRIF Predicted zscore
Set type: genes predicted for the term from their co-expression with genes already linked to it

Genes (199):
abts-3, acr-12, acr-2, acy-2, aex-3, amt-3, apt-9, arcp-1, B0222.1, C02B8.3, C03H5.6, C06E7.2, C26D10.6, C34B4.3, cab-1, cah-2, ccb-1, cdka-1, cest-19, cha-1, cho-1, cle-1, clh-2, cpna-5, daf-37,
degt-1, del-1, dgk-5, DH11.5, dmsr-8, dop-2, dop-3, dop-5, drn-1, dyn-1, egl-2, egl-21, egl-36, exp-2, F02C12.2, F09G8.5, F10E7.9, F20D6.8, F25E5.16, F28E10.1, F32B5.7, F44G4.7, F54G2.1, F57C7.4, flp-1,
flp-9, frm-8, frpr-2, frpr-9, gar-1, gar-2, gbb-2, gcy-18, gcy-32, gcy-8, glc-3, gpr-158, H11E01.3, ida-1, ift-139, ilcr-1, ins-3, ins-30, jip-1, jnk-1, K02F2.5, K09E4.4, kcnl-1, kcnl-3, kin-1,
klp-13, kvs-1, kvs-2, lev-10, lgc-36, lgc-38, lgc-39, lgc-4, lgc-56, lgc-57, lgc-58, lim-4, lim-9, lron-14, lron-4, lron-5, lron-6, madd-4, marc-5, mec-1, mec-10, mec-12, mec-17, mec-18, mec-7,
mec-9, mfsd-6, mgl-3, mpz-1, mtd-1, nca-2, ncx-4, nep-11, nlp-21, nlp-99, nmr-2, npr-16, npr-18, npr-2, npr-27, npr-28, npr-29, npr-7, nrsn-1, nrx-1, nssp-30, nssp-52, oig-5, osm-10, pde-1,
pde-4, pdf-1, pgal-1, pghm-1, pitp-1, plc-1, pll-1, prhg-1, qui-1, R02D5.6, R13H7.2, rab-3, rbf-1, rga-6, rgs-6, rimb-1, sbt-1, scd-2, ser-2, shk-1, shl-1, sipa-1, slo-2, snet-1, snn-1,
snt-4, snt-7, sol-1, sphr-1, sra-12, srsy-2, srw-10, sto-2, sul-2, syd-1, T06G6.3, T27A10.2, T28D6.5, tag-180, tbc-18, tbc-8, tmem-132, trk-1, twk-17, twk-43, tyra-3, ubc-17, unc-10, unc-104, unc-13,
unc-17, unc-18, unc-2, unc-25, unc-41, unc-46, unc-58, unc-77, unc-79, unc-80, unc-9, W02C12.2, W05F2.7, W05H12.1, xbx-9, Y106G6G.2, Y119C1B.3, Y73F8A.5, ZC443.4, ZC581.9, ZK1067.4, ZK265.7, ZK54.3, znf-474
